# ZNF808 (zinc finger protein 808)

Organism: Homo sapiens
Source: ChEA3 tissue library, fibroblast
Content: genes co-expressed with the factor in samples of this tissue

Co-expressed genes (300):
LYZ, ZRANB3, ZGRF1, ZNF850, KCNN1, LGSN, FAM135A, CEP76, PNLIPP1, QTRT2, RASSF9, GMEB1, RPS13P2, FGF13, TLR10, ZNF215, ACTG1P23, ELF2, PAXIP1, BEND2, ACTR3C, FAM197Y3, PCDHB9, ZNF90, FAM197Y7,
RAB6C, IQANK1, TMEM168, ZNF788P, ZNF814, SLC44A4, RP11-346C16.4, AGO4, CTD-2230M5.1, SYNJ2BP, PTCHD1, PYHIN1, LYPD5, LA16C-431H6.6, ZFP14, PAICSP1, ACTA1, PRR27, AC010492.5, OLA1P3, GRM1, RP11-139F4.2, RPAP2, XRN1, RPL26P19,
ZNF714, AC019109.1, ATP5F1AP2, ARFGEF3, RIF1, ADRA1A, AFG2A, CA13, RP11-310N16.1, EMC3-AS1, ZNF567, SYDE2, NCR1, METTL2B, ANKRD40, CA5A, CTD-2554C21.2, ZNF525, ZNF177, ABCC6, RPL23AP34, LPCAT2BP, ASB18, PTP4A2, FRRS1L,
LCA5L, MORC1, RP11-147I3.1, ABHD18, TNPO3, C2orf92, RP11-123C21.1, CALN1, HAUS3, ACTL11P, HNRNPA1P67, TOMM7, NOL9, CEACAM8, SYTL4, RP11-153I24.5, RP11-208P4.1, MILR1, AGAP12P, SFXN2, ATAD2B, RP11-737F10.1, ATAD5, CSMD3, YBX1P3,
GRM6, RP11-15G8.1, PDE1B, GATAD1, ATG9B, UBE2V1P8, PCM1, BDH1, CTD-3088G3.8, ZNF8, IL2RG, FAM221A, JRK, SMG1P1, GOLGA8R, CCDC69, ZNF121, COX6CP3, ZNF587, CNDP1, VDAC1P4, CDH26, GCNT1P2, MYOZ3, POLR2J3,
ZNF431, SMG1, SCAI, EID2B, LRRC49, TAOK1, MEFV, FAM78B, FTLP6, SLC26A8, INPP5B, UBE2Q2P1, TNFSF14, ZNF724, DISP2, RP11-96C23.11, RP11-365F18.3, RP3-340B19.2, SYNE2, BRWD1, PRELID2, VSIG1, ZSCAN25, PCDHB13, CXCR2,
C2CD3, MIS18BP1, AC111200.2, CEP78, SEPTIN7P9, CEP295, ZNF562, LDLRAD1, ZNF257, KMT2C, SLC2A5, SMAD2, CASP16P, RP11-346I3.2, FAM209B, RP11-624J6.2, RP11-124D2.7, ACOXL, GREB1, CXXC5, CDK5RAP1, SPATA21, MIEF2, CAMKMT, HRK,
ZNF549, ZNF785, CCDC30, LCN15, SLC52A1, NUP155, RIT1, MTND4P35, RP11-331G2.6, ZNF141, RP11-762H8.2, FOXH1, SORCS3, TMEM145, AC079753.4, MRPL2P1, ZBTB3, ZNF626, HMGB1P39, RP11-809N15.3, ZNF430, MTATP6P27, SMG1P6, CTD-2179L22.1, SMG1P3,
MGA, SLC60A1, CYP4F8, RANBP2, MORN3, ZNF620, CCDC122, ZNF460, ZNF461, ASTN2, HCFC1R1, CEP192, HLTF, RP11-124G5.2, ADAMTSL2, ZC3H12B, MTCO2P15, RP11-453D16.2, KIF18A, RBM15, CPSF2, TFEB, INTS2, TSLIG3C, RP11-481K16.2,
SH2D3A, TMPRSS5, PABPC1P11, ZNF716, RHOXF2B, PDHX, SLC36A3, POMK, PTPN4, KLRD1, PRAM1, KLC4, ALMS1, GRK3, RPS6KA5, RNF125, ATP6V0A2, ZNF347, IKZF3, CCDC144CP, GID4, ZNF844, PPP5D1P, NOS1, KLK2,
RP11-719N22.1, TMPRSS11BNL, ZNF764, C1orf167, TMEM266, TAS2R31, RHOXF2, MTND2P12, SACK1F, BPTF, FOXN2, SKP2, XPNPEP3, FFAR2, CASP10, HYCC2, ZNF451, HOOK3, POTEI, ADAP2, RP11-567M21.3, ZNF43, LYRM7, PHIP, LRIG2,
SPN, HAMP, SLC25A33, ZNF519, CMB9-22P13.1, ZNF738, HSPE1P10, CCDC27, ZNF557, DHODH, TRIM60P18, LRRC37A2, AIRIM, PPARGC1B, RUFY3, ZNF114, L3MBTL1, POU2F1, ZNF417, NUCKS1, TVP23C, DNAI4, PRKX, NMNAT1, NWD1
